# AAUACUG

Organism: Gallus gallus
Source: miEAA, miRBase Seed family mature

microRNAs (2):
gga-miR-200b-3p, gga-miR-429-3p
